Organism: Homo sapiens
Source: ChEA3 tissue library, prostate
Content: genes co-expressed with the factor in samples of this tissue

Co-expressed genes (300):
EXOC5, ZBTB33, TRUB1, ARPP19, GTF2A1, CARNMT1, XPOT, GPAM, FAM199X, SUZ12, CAPRIN1, PTGES3, PPAT, CCDC47, DLD, LARP4, IPO7, CAAP1, OPA1, JADE3, TSLIG3B, RNF6, DDX6, CUL5, TWF1,
ZNF146, MBLAC2, RHOT1, G3BP1, ZBTB6, RPAP3, DDX21, SMIM13, PRELID3B, POLR2B, GHITM, PIGW, RAD23B, SGPP1, API5, CNOT6, PAICS, STYX, RMI1, CCT8, C6orf120, RANBP6, DLAT, YWHAG, EPRS1,
MRPS35, BBS10, FAR1, RAD17, EIF1AX, UBE4A, UHMK1, ZFP91, PDHX, UBE2V2, ZNF287, MBTPS2, FBXO28, MTFR1, PURB, STRAP, FIGNL1, VAMP7, RBBP9, IREB2, HSPD1, INTS2, PANK3, DCLRE1A, DENR,
RCN2, IPO8, DHX40, THNSL1, REEP3, SEC23IP, NUS1, AK4, GFM2, KDM1B, CPSF2, HAUS6, DCUN1D5, UBE2K, POT1, PRKAA1, NUDT21, SFXN1, RC3H2, PHF6, HNRNPK, PSMD12, ELMOD2, C5orf24, RFXAP,
EID1, CUL4B, CCDC117, SRSF1, MMGT1, GSK3B, CNOT7, CD164, CCT2, CCT6A, NAA50, TMED7, OSBP, ZNF138, ERI2, AGGF1, NECAP1, TFAM, RRN3, CDC23, GRSF1, STXBP5L, NOL11, HLTF, TBK1,
MIS12, FBXO45, POGLUT2, BTBD1, DCUN1D1, PRRG1, GTPBP10, STRBP, CFAP97, NAP1L1, NARS1, CCNG1, CS, LRRC58, HDAC2, SELENOI, DCP2, CAND1, NPM1, SSX2IP, SOCS4, CCNT1, MTPN, PIK3CB, CBX3,
SET, UTP18, CKAP5, ME1, MAK16, PPP1CC, RABL3, TFRC, ASB7, CEP20, TCP1, ZNF260, SCOC, NETO1, TRIM37, RRM2B, HNRNPF, HBS1L, ZNF420, CUL4A, ATL3, DCTN4, PPP6C, FRG1BP, ZW10,
AASDHPPT, BROX, DHFR, NCBP2, MIER3, NLN, HSDL1, YEATS4, GFM1, SMIM10L1, KIAA1586, EIF2S3, ZFP1, UBE3C, PTER, GMPS, TMEM135, SCML2, SRP54, DDX3X, UBQLN1, C2orf69, POLR3F, SLC39A9, KPNB1,
SLC25A15, MTNAP1, MICU2, MME, AFG3L2, AAGAB, RP11-564D11.3, DHX36, PRPS1, SAXO6, PNPO, PLAA, DCK, HMGN1, PRKACB, ACAP2, PEX12, VMA21, SERBP1, MTX3, ARHGAP19, EIF4B, KIF5B, FECH, MMUT,
TAF5, FAM114A2, CLPX, UBE2G1, THAP10, YWHAE, MFN1, SYNCRIP, MTCH2, TIGD2, ZNF92, CPNE3, MRPL19, TCAIM, RGS9BP, LMBRD2, ATP6V1A, TRMT10C, PRDX3, SEPTIN3, TBL1XR1, COPS3, VDAC1, GDI2, C5orf15,
ELL3, RPL4, NOLC1, AIFM1, SMNDC1, KIFBP, NUDT12, HSDL2, ISCA1, FAM120A, KDM6A, C1QBP, FKTN, SMIM15, TARS1, ETFRF1, RB1, KBTBD7, AP5M1, GPR180, E2F3, MED1, GTF2E1, WDR88, MTMR6,
NUP160, IARS1, TAF9B, PPP2R5C, CDK8, ADNP2, PMS2, RPL22L1, VBP1, GSR, TMX2, SLC27A2, AMMECR1, COPS2, C1DP1, LYSMD2, IFT56, ZDHHC20, FKBP3, IARS2, CTDSPL2, RAB10, TSR1, LARS1, TCEA1

Transcription factor: ZNF770 (zinc finger protein 770)
